Organism: Homo sapiens
Source: Harmonizome dataset HMDB Metabolites of Enzymes
Set type: metabolite
Association: protein-metabolite associations by manual literature curation
Measurement: association by literature curation

Genes (11):
- HTR2C (5-hydroxytryptamine receptor 2C)
- CYP3A4 (cytochrome P450 family 3 subfamily A member 4)
- HTR3A (5-hydroxytryptamine receptor 3A)
- CYP2D6 (cytochrome P450 family 2 subfamily D member 6 (gene/pseudogene))
- CYP1A2 (cytochrome P450 family 1 subfamily A member 2)
- CYP2C9 (cytochrome P450 family 2 subfamily C member 9)
- OPRK1 (opioid receptor kappa 1)
- HRH1 (histamine receptor H1)
- HTR2A (5-hydroxytryptamine receptor 2A)
- CYP2C8 (cytochrome P450 family 2 subfamily C member 8)
- ADRA2A (adrenoceptor alpha 2A)

Gene list: Mirtazapine
A tetracyclic antidepressant that has formula C17H19N3. (Chemical Entities of Biological Interest Ontology, CHEBI_6950)
Link: http://www.hmdb.ca/metabolites/HMDB14514
